Gene list: Dapsone
Species: Homo sapiens
Database: Harmonizome dataset DrugBank Drug Targets
Description: A sulfone that is diphenylsulfone in which the hydrogen atom at the 4 position of each of the phenyl groups is substituted by an amino group. It is active against a wide range of bacteria, but is mainly employed for its actions against Mycobacterium leprae, being used as part of multidrug regimens in the treatment of all forms of leprosy. (Chemical Entities of Biological Interest Ontology, CHEBI_4325)
Link: http://www.drugbank.ca/drugs/DB00250
Set type: drug
Association: protein-drug associations by manual literature curation
Measurement: association by literature curation

Genes (13):
- CYP3A7 (cytochrome P450 family 3 subfamily A member 7)
- CYP3A5 (cytochrome P450 family 3 subfamily A member 5)
- CYP2C19 (cytochrome P450 family 2 subfamily C member 19)
- PTGS2 (prostaglandin-endoperoxide synthase 2)
- MPO (myeloperoxidase)
- FMO3 (flavin containing dimethylaniline monoxygenase 3)
- CYP2C9 (cytochrome P450 family 2 subfamily C member 9)
- CYP2C8 (cytochrome P450 family 2 subfamily C member 8)
- NAT2 (N-acetyltransferase 2)
- PTGS1 (prostaglandin-endoperoxide synthase 1)
- CYP2C18 (cytochrome P450 family 2 subfamily C member 18)
- CYP2E1 (cytochrome P450 family 2 subfamily E member 1)
- CYP3A4 (cytochrome P450 family 3 subfamily A member 4)
